Transcription factor: L3MBTL4 (L3MBTL histone methyl-lysine binding protein 4)
Species: Homo sapiens
Database: ChEA3 tissue library, pancreas
Content: genes co-expressed with the factor in samples of this tissue

Co-expressed genes (300):
DGKG, MAN1A2, REPS2, QTMAN, PRKCQ, RABGAP1L, ZNF831, ANO2, CCL4, TBC1D1, RASGRP4, PCMTD1, LYN, CST7, VAV3, MORC3, FAM13B, KLHL6, TNFAIP8, CPPED1, FCER1G, SAMSN1, CD244, BIN2, DNAI4,
LOXHD1, UBE2Q2, BCL2, CD86, TAL1, IRF2, FCGR1BP, SHE, FYB1, ARHGAP15, MEFV, PRKCH, MPO, LRRK2, GMPR, TCEANC, EGF, CDYL2, GIT2, CYRIA, TESPA1, UBASH3A, CTSW, CPNE5, DOCK2,
SCLT1, PIK3C3, MYCT1, FLACC1, SEC14L5, SETDB2, PLEK, RP11-632K20.7, CYBB, SAMD3, RGS6, IL16, SEMA4D, TASL, PARP8, FCN1, RHBDD1, ELF1, PRF1, APBB1IP, CD300LB, WIPF1, TIFAB, FLI1, CASP5,
GIMAP8, TRAPPC3L, MYRIP, TNFSF8, PRKCB, COL24A1, P2RY8, SH2D1A, XK, MEF2C, LCP2, CELF2, MTURN, FAM107A, AC013264.1, MCEMP1, NCKAP1L, IPCEF1, ITK, TRGV8, DNASE1L3, SBSPON, SYK, EPB41, PYHIN1,
CCDC91, GVINP1, GZMA, IKZF3, NCOA4, NFATC2, MEOX2, SLFN14, YY1AP1, AL356053.1, TIPE2, IRAG2, SIGLEC9, P2RX1, GIMAP5, ARL11, MCTP2, EHD3, PIK3R5, NFE2, ZNF542P, FGL2, PTPRC, MYL4, JAK2,
CMTM2, BTK, PIP4K2A, GPR174, PTPN22, FASLG, NDUFAF4P3, RP11-632K20.2, DOCK8, RAP1B, GZMB, FAM114A2, SLC9A9, METTL25, ZNF366, DAB2, ZEB2, PIP5K1B, ZFPM2, FAM78A, TPO, GIMAP6, CYTIP, RP11-206L10.8, MBNL1,
RAB37, TRBV7-5, ERG, HACD4, PIK3CG, PADI4, TFEC, CD96, ARAP2, HRH2, SPX, ZNF75A, TRIM58, ABRAXAS1, CARD6, NRGN, RASGRP3, CCDC175, IL18RAP, DENND2D, KIAA0513, CD28, RAB8A, TXK, BCL6B,
CCL5, SPTA1, ANKRD13A, FGFBP2, GZMH, GIMAP2, SNX20, TBX21, RAB44, SHOC2, C1orf115, GGTA1P, CD247, ACRBP, ARHGEF6, PPBP, GFI1B, CEACAM21, GNLY, TUBB1, NCF1, ATP8B4, CLEC1B, PF4, TREML3P,
BBOF1, MPP1, LIMS3, RCSD1, DOCK10, GRAP2, DENND1B, MPIG6B, MIER1, SLA, CD2, H2AC6, UIMC1, CR1, MPEG1, LY86, ARHGAP25, TLR1, LY6G6E, KLRC4-KLRK1, H2BC4, CX3CR1, CCDC7, FRMD3, PREX2,
SFMBT2, KLHDC1, CD53, FLT3, FOXI2, SCML4, IKZF1, PHF11, FPR1, CLEC12A, ITGA2B, GIMAP7, AC079325.6, LAX1, ARHGAP6, KLRB1, GIMAP1, ITGB3, LGALS12, RHOBTB1, RELL1, CALHM6, PSTPIP2, MAX, GP9,
INKA2, MPP7, DOK2, KLF1, JAML, DDX11L9, NLRP3, GLCE, H2BC15, TRGC2, SPIC, ACER2, APLF, RGS18, CYFIP2, PZP2P, TUBA8, GUCY1B1, ADGRE1, FBXW7, CCL14, BANK1, GAB3, PCGF5, CNST,
XXBAC-BCX360G3.2, XXBAC-BPG554J19.2, LILRA2, LRRC25, SIGLEC7, NLRC3, CLEC7A, FCRL6, RAB8B, TLR5, ZCCHC2, AC093642.5, PPP1R16B, CXCR1, LARP1B, FER, C19orf38, FYN, SH3BGRL2, GPR65, NEK4, SLAMF1, F13A1, PLA2G12A, STX11
